cerebrovascular disorder
Homo sapiens, GenCC gene-disease validity submissions

Identifier: MONDO:0011057

Genes (1):
- NIT1 (nitrilase 1): strong (autosomal recessive, PanelApp Australia) PMID:38430071
